Set: PMC3136489__F11
Species: Homo sapiens
Database: Harmonizome dataset PFOCR Pathway Figure Associations 2024
Description: Pathways Activated during Human Asthma Exacerbation as Revealed by Gene Expression Patterns in Blood (Pathway Figure Optical Character Recognition, )
Study: PMC3136489
Link: https://pfocr.wikipathways.org/figures/PMC3136489__F11.html
Set type: pathway
Association: protein-pathway associations extracted from figures in published literature
Measurement: association by literature curation

Genes (13):
BAAT CD28 ELK1 FYN GRB2 GRP ITK LAT LCK SHB SLA TEC ZAP70
